Hyperlipoproteinemia type 2
Homo sapiens, Enrichr library Rare Diseases AutoRIF ARCHS4 Predictions

Set type: genes associated with a disease
Resource: https://amp.pharm.mssm.edu/geneshot/

Genes (200):
TMPRSS6, TMBIM1, UGT1A3, SLC38A3, ACSM2B, C3, ARG1, C1RL, HSD17B6, CFHR2, NR1H4, INHBC, RP5-966M1.6, MST1, ORM1, PRODH2, MASP2, HAO2, APOA5, BHMT, ABCG8, NR1I2, ABCG5, UROC1, SERPIND1,
APOC2, GLYAT, SLC25A47, SLCO2B1, TF, PROC, CFHR4, PGLYRP2, APOF, HGD, AGXT2, AGT, SLCO1B1, HAO1, CYP4A11, ALB, APCS, CYP27A1, FCGRT, PON1, OTC, F7, C9, SERPING1, PAH,
CIDEB, SEC16B, ENTPD5, GNMT, MAOB, CYP8B1, NUCB1, TMT1A, ITIH4, GPT, CYP2C18, RGN, C4B, UGT2B7, UGT2B4, F12, C5, POR, FGG, ANGPTL3, CYP2D6, ADH1B, HRG, C1S, PLGLB2,
PCK1, PC, AMBP, CYP2E1, SERPINC1, AFM, CFHR5, ABCB11, CYP2B6, AOX1, F9, RBP4, ALDH4A1, APOC1, C8B, F13B, LRG1, EPHX1, UGT2B10, FMO3, TMEM176A, ACAA1, RP4-608O15.3, SULT2A1, C2,
AGXT, SERPINA1, HPD, HPX, F11, NAT2, TAT, CFHR3, APOC4-APOC2, ASGR2, FGA, CFH, ACOT12, CPB2, SDS, C8A, ASL, SAA4, GBP7, MTND4P20, GJB1, C4A, ABCB4, H6PD, MLXIPL,
AMDHD1, C3P1, BAAT, C4BPA, SELENOP, C6, CYP4A22, SLC22A7, A1CF, HP, PLG, MAT1A, HGFAC, CES1, FGB, MBL2, ACSM5, PCK2, ORM2, CYP2A6, APOC3, ARHGEF10L, SERPINA11, SLC22A1, CYP2C8,
AADAC, ADH1C, ASGR1, ADH6, GYS2, ABCC6, PLA2G12B, KNG1, ITIH2, SERPINA4, SLC10A1, HNF4A, CFB, VTN, AKR1C4, GCKR, CFHR1, BHMT2, ADH1A, DPYS, UGT1A4, ITIH3, FMO5, F5, MST1P2,
FTCD, SLC2A2, ANG, ADH4, HABP2, HPN, F2, FGL1, ITIH1, ALDH2, ACOX2, GLYCTK, HPR, TDO2, CFI, SLC28A1, CYP4F2, RBP5, SERPINF2, EHHADH, G6PC1, APOH, HYAL1, ACSM2A, CYP2C9
